# potassium ion homeostasis (GO:0055075)

Organism: Mus musculus
Source: miEAA, GO Annotations indirect mature

microRNAs (56):
mmu-miR-466i-3p, mmu-miR-19b-3p, mmu-miR-297c-5p, mmu-miR-149-5p, mmu-miR-875-3p, mmu-miR-1955-3p, mmu-miR-7b-5p, mmu-miR-466f-3p, mmu-miR-362-5p, mmu-miR-410-3p, mmu-miR-9-5p, mmu-miR-34b-5p, mmu-miR-376c-3p, mmu-miR-329-3p, mmu-miR-1943-5p, mmu-miR-679-5p, mmu-miR-297b-5p, mmu-miR-124-3p, mmu-miR-568, mmu-miR-136-5p, mmu-miR-15a-5p, mmu-miR-466m-3p, mmu-miR-3961, mmu-miR-546, mmu-miR-804,
mmu-miR-1195, mmu-miR-301b-3p, mmu-let-7b-5p, mmu-miR-185-5p, mmu-miR-362-3p, mmu-miR-3097-5p, mmu-miR-679-3p, mmu-miR-541-5p, mmu-miR-1931, mmu-miR-135a-5p, mmu-miR-664-3p, mmu-miR-344e-3p, mmu-miR-26a-5p, mmu-miR-223-3p, mmu-miR-882, mmu-miR-297a-5p, mmu-miR-3473a, mmu-miR-324-3p, mmu-miR-24-3p, mmu-miR-3089-5p, mmu-miR-703, mmu-miR-466o-3p, mmu-miR-3092-3p, mmu-miR-181a-5p, mmu-miR-1896,
mmu-miR-344d-3p, mmu-miR-365-3p, mmu-miR-3471, mmu-miR-1199-5p, mmu-miR-17-5p, mmu-miR-425-5p
